microRNA set: GO2000649 regulation of sodium ion transmembrane transporter activity
Species: Mus musculus
Database: miEAA, miRWalk GO mature

microRNAs (8):
mmu-miR-149-5p, mmu-miR-15a-5p, mmu-miR-17-5p, mmu-miR-181a-5p, mmu-miR-301b-3p, mmu-miR-324-3p, mmu-miR-425-5p, mmu-miR-9-5p
